Disease: spermatogenic failure 59
Species: Homo sapiens
Database: Rat Genome Database disease ontology annotations
Description: A spermatogenic failure that is characterized by male infertility due to nonobstructive azoospermia that has material basis in homozygous or compound heterozygous mutation in the TERB2 gene on chromosome 15q21.1.
Identifier: DOID:0112357
Synonyms: SPGF59
Parent terms: is a autosomal recessive disease; is a spermatogenic failure; is a azoospermia
Evidence codes: IAGP association of genotype and phenotype

Genes annotated directly (1):
- TERB2 (telomere repeat binding bouquet formation protein 2): IAGP from ClinVar; IAGP from OMIM
